Organism: Mus musculus
Source: MSigDB 2026.2.Mm, GO biological process

Members (186):
Wnk4, Clcn2, Slc4a8, Oca2, Best3, Slc26a9, Ttyh2, Vdac3, Clns1a, Slc12a6, Car7, Clic5, Gabrb3, Ano1, Glra2, Fxyd1, Clcn4, Slc26a7, Lrrc8c, Gabrr3, Ano6, Abcc3, Clic4, Lrrc8e, Slc4a3,
Slc12a8, Pacc1, Pdzk1, Apol7b, Car2, Gabra6, Slc25a27, Clca2, Ahcyl1, Apol9a, Slc1a1, Slc12a3, Slco1a4, Glra1, Ano5, Clca3a1, Stc1, Gabre, Cftr, Gabrr1, Gabrb1, Rab11b, Slc19a1, Apol10a, Lrrc8b,
Clca4b, Apol11a, Gabra1, Slc12a5, Clcnka, Glrb, Slc26a8, P2rx5, Slc6a14, Gabrr2, Clcn1, Ano7, Slc26a1, Trpv1, Clcc1, Best2, Clca3a2, Slc26a5, Glra3, Chgb, Slc4a4, Tg, Kcnk2, Trpa1, Slc26a2,
Hk1, Kcne2, Panx1, Bsnd, Slc22a18, Ptafr, Slc1a7, Tspo, Gabrg1, Kcnn4, Ano9, Slc39a14, Slc12a2, Slc1a4, Gabrg2, Clic3, Slc26a3, Chrm5, Clcn3, Gabrg3, Apol7a, P2ry6, Atp8b1, Grk6, Pcyox1,
Gabra4, Slc4a11, Casr, Tcaf1, Clic1, Gabra3, Slc26a6, Clca4a, Slc25a14, Gabra5, Slc1a2, Clca3b, Gabrq, Gpr89, Slc1a3, Slc12a9, Clic6, Apol7c, Clcn7, Slc5a6, Vdac2, Tmem87a, Apol8, Mcoln1, Clcn6,
Ano4, Aqp6, Slc4a7, Slc17a8, Abcb1a, Best1, Kcnk1, Gabra2, Slc4a5, Slc4a10, Apol10b, Abcb1b, Prkg2, Ucp2, Ttyh1, Slc6a1, Slc17a7, P2ry4, Gabrd, Ttyh3, Nmur1, Slc5a8, Gabrb2, Slc5a5, Apol9b,
Apol7e, Gabrp, Ostm1, Mfsd8, Slc26a10, Slc26a11, Slc12a7, Ano2, Gopc, Slc13a1, Tmc4, Clcn5, Slc26a4, Lrrc8a, Slc22a6, Mtor, Ano10, Slc6a2, Clcnkb, Apol11b, Kcnq1, Mcoln3, Slc12a4, Slc4a1, Lrrc8d,
Slc4a2, Glra4, Clca1, Vdac1, Ano8, Slc17a6, Slc4a9, Nmur2, Slc1a6, Slc12a1, Slc17a3

Gene list: GOBP_MONOATOMIC_ANION_TRANSPORT
monoatomic anion transport
Exact source: GO:0006820
